# Mesenchymal cell, Lung

Organism: Mus musculus
Source: CellMarker 2.0
Tissue: Lung
Condition: normal

Marker genes (5):
- Acta2 (actin alpha 2, smooth muscle, aorta): experiment (PMID 34446466)
- Col1a1 (collagen, type I, alpha 1): experiment (PMID 30604742)
- Col1a2 (collagen, type I, alpha 2): experiment (PMID 30604742)
- Pdgfra (platelet derived growth factor receptor, alpha polypeptide): experiment (PMID 30604742, 34586063)
- PDGFRα: experiment (PMID 34546975)

Cell Ontology: CL:0008019
Papers: Single cell RNA analysis identifies cellular heterogeneity and adaptive responses of the lung at birth. Nature communications 2019 (PMID 30604742) | Macrophage-derived IL-6 trans-signalling as a novel target in the pathogenesis of bronchopulmonary dysplasia. The European respiratory journal 2021 (PMID 34446466) | Transcription factor FOXF1 identifies compartmentally distinct mesenchymal cells with a role in lung allograft fibrogenesis. The Journal of clinical investigation 2021 (PMID 34546975) | Differentiation of mouse fetal lung alveolar progenitors in serum-free organotypic cultures. eLife 2021 (PMID 34586063)
